Organism: Homo sapiens
Source: Harmonizome dataset DISEASES Text-mining Gene-Disease Association Evidence Scores
Set type: disease
Association: gene-disease associations from automated text-mining of biomedical literature
Measurement: association by text-mining

Genes (46):
- SALL1 (spalt like transcription factor 1)
- NCOA1 (nuclear receptor coactivator 1)
- TCOF1 (treacle ribosome biogenesis factor 1)
- COX6A1 (cytochrome c oxidase subunit 6A1)
- GPX7 (glutathione peroxidase 7)
- KLF10 (KLF transcription factor 10)
- GALNS (galactosamine (N-acetyl)-6-sulfatase)
- NDST1 (N-deacetylase and N-sulfotransferase 1)
- MECOM (MDS1 and EVI1 complex locus)
- ESRRG (estrogen related receptor gamma)
- MSX2 (msh homeobox 2)
- VRK1 (VRK serine/threonine kinase 1)
- WNT5B (Wnt family member 5B)
- OFD1 (OFD1 centriole and centriolar satellite protein)
- EYA1 (EYA transcriptional coactivator and phosphatase 1)
- CLPS (colipase)
- YARS1 (tyrosyl-tRNA synthetase 1)
- CACNA1C (calcium voltage-gated channel subunit alpha1 C)
- OTX2 (orthodenticle homeobox 2)
- TBX5 (T-box transcription factor 5)
- GREM2 (gremlin 2, DAN family BMP antagonist)
- CHD7 (chromodomain helicase DNA binding protein 7)
- TRPV6 (transient receptor potential cation channel subfamily V member 6)
- SALL4 (spalt like transcription factor 4)
- FGF8 (fibroblast growth factor 8)
- CLEC2A (C-type lectin domain family 2 member A)
- PORCN (porcupine O-acyltransferase)
- SKP1 (S-phase kinase associated protein 1)
- SHH (sonic hedgehog signaling molecule)
- IHH (Indian hedgehog signaling molecule)
- NDUFA5 (NADH:ubiquinone oxidoreductase subunit A5)
- GLI2 (GLI family zinc finger 2)
- SMARCB1 (SWI/SNF related BAF chromatin remodeling complex subunit B1)
- FGF19 (fibroblast growth factor 19)
- IKBKG (inhibitor of nuclear factor kappa B kinase regulatory subunit gamma)
- L1CAM (L1 cell adhesion molecule)
- SDC2 (syndecan 2)
- PAX3 (paired box 3)
- FGD1 (FYVE, RhoGEF and PH domain containing 1)
- NOTCH1 (notch receptor 1)
- PTER (phosphotriesterase related)
- MNX1 (motor neuron and pancreas homeobox 1)
- OCLN (occludin)
- MYCN (MYCN proto-oncogene, bHLH transcription factor)
- MMP7 (matrix metallopeptidase 7)
- AFP (alpha fetoprotein)

Gene list: goldenhar syndrome
A syndrome that is characterized by incomplete development of the ear, nose, soft palate, lip, and mandible. It is associated with anomalous development of the first branchial arch and second branchial arch. (Human Disease Ontology, DOID_2907)
